Organism: Homo sapiens
Source: Probes & Drugs

Targets (7):
- CYP3A4 (cytochrome P450 family 3 subfamily A member 4): biochemical pActivity 4.8
- KMT2A (lysine methyltransferase 2A): biochemical pActivity 4.4
- OPRL1 (opioid related nociceptin receptor 1)
- CYP2D6 (cytochrome P450 family 2 subfamily D member 6 (gene/pseudogene)): biochemical pActivity 4.7
- LEF: biochemical pActivity 4.6
- FFP: biochemical pActivity 4.15
- MEN1 (menin 1): biochemical pActivity 4.4

Compound: NNC 63-0532
